# alphav-beta3 integrin-HMGB1 complex (GO:0035868)

Organism: Rattus norvegicus
Source: miEAA, GO Annotations indirect mature

microRNAs (1):
rno-miR-141-3p
